# Joint/ligament sprain

Organism: Homo sapiens
Source: Enrichr library PheWeb 2019
Set type: genes mapped to variants associated with a trait
Resource: http://pheweb.sph.umich.edu/

Genes (22):
SOX4, RCN1, TENM1, KCNN2, UEVLD, SAMSN1, SNX13, TMEM106B, AF165138.7, VAV3, IL13RA2, APCDD1L, ARMH3, ADORA2B, RTL6, MOCS1, CCL8, CCL11, RFTN1, TAF4B, GABRA4, SPRY1
